# establishment of protein localization to juxtaparanode region of axon

Organism: Sus scrofa
Source: Gene Ontology annotations
Aspect: biological process
Evidence codes: IEA electronic annotation

The directed movement of a protein to the juxtaparanode region of an axon.

Genes annotated directly (1):
- CNTN2 (contactin 2): involved in, IEA

Identifier: GO:0071206
Synonyms: establishment of protein localisation to juxtaparanode region of axon
Parent terms: is a establishment of protein localization
